immune effector process
Macaca mulatta, Gene Ontology annotations

Any process of the immune system that executes a component of an immune response. An effector immune process takes place after its activation.

Identifier: GO:0002252
Parent terms: is a immune system process
Child terms with annotated genes: cell activation involved in immune response (119); immune complex clearance (1); leukocyte mediated immunity (159); leukocyte migration involved in immune response (1); respiratory burst involved in defense response (2); complement activation (46); opsonization (1); leukocyte degranulation (21)
Aspect: biological process
Evidence codes: IEA electronic annotation

Genes annotated directly (3):
- ICAM1 (intercellular adhesion molecule 1): involved in, IEA
- MPO (myeloperoxidase): involved in, IEA
- TYROBP (transmembrane immune signaling adaptor TYROBP): involved in, IEA

Further genes annotated to more specific terms (282):
A0A0B4J1D2, A0A1D5Q4P2, A0A1D5Q4U0, A0A1D5Q6P8, A0A1D5QG59, A0A1D5QWN5, A0A5F7Z831, A0A5F7Z919, A0A5F7ZBK1, A0A5F7ZCW9, A0A5F7ZFP0, A0A5F7ZGG3, A0A5F7ZIK9, A0A5F7ZK07, A0A5F7ZKJ6, A0A5F7ZLX2, A0A5F7ZNN1, A0A5F7ZPD6, A0A5F7ZPE0, A0A5F7ZSD1, A0A5F7ZT89, A0A5F7ZUR1, A0A5F7ZVF3, A0A5F7ZWI2, A0A5F7ZX70,
A0A5F7ZYH7, A0A5F8A442, A0A5F8A587, A0A5F8A5J1, A0A5F8A5V0, A0A5F8A8G1, A0A5F8AB97, A0A5F8ABZ4, A0A5F8AD47, A0A5F8AD54, A0A5F8ADS5, A0A5F8AF16, A0A5F8AGS5, A0A5F8AH97, A0A5F8AHQ4, A0A5F8AK35, A0A5F8AKA0, A0A5F8AL51, A0A5F8APD5, A0A5F8ATP7, ADAM10, AIRE, ALLC, ANXA3, APP,
ARG1, AZU1, BATF, BTN3A3, C1QB, C1QC, C1R, C1S, C2, C3, C4B, C4BPA, C5, C6, C7, C8A, C8B, C8G, C9, CARD9, CCL3, CD180, CD19, CD1C, CD2,
CD226, CD244, CD40, CD40LG, CD46, CD74, CD81, CD8A, CDH17, CEBPG, CFB, CFD, CFH, CFHR5, CFI, CFP, CLNK, CLU, COLEC10, COLEC11, CORO1A, CR1, CR1L, CR2, CRACR2A,
CSF2RB, CTSC, CTSH, CX3CR1, CYBC1, DAO, DLL1, DNASE1, DNASE1L3, DOCK10, DOCK2, DYSF, ELANE, EMP2, ENPP3, ENTPD7, EOMES, EXOSC3, F2, F2RL1, F6QQP0, F6S178, F7GMK4, F7HL06, FCER1A,
FCER1G, FCER2, FCGR1A, FCGR2A, FCGR3, FCN2, FCN3, FCRLB, GAPT, GATA3, GBF1, GNAI1, GNAQ, GPR183, GRB2, GRN, GRP, GZMB, GZMK, H9H2S9, H9H2V9, H9H333, H9H4Y2, H9H523, H9H5G1,
HAVCR2, HCST, IFI35, IFNA10, IFNA13, IFNB1, IFNG, IFNK, IGLL1, IL10, IL2, IL21, IL2RB, IL33, IL40, IL6, IL9R, IRAK4, IRF4, IRF8, ITGAL, JAG1, JAGN1, KARS1, KIF5B,
KIT, KLRC1, KLRC2, KLRD1, KLRK1, KMT2A, KMT2E, KRT1, LBP, LCP1, LFNG, LILRB1, LOC106995851, LOC106998081, LOC106999628, LOC694076, LOC694135, LOC694341, LOC694466, LOC694600, LOC694631, LOC701715, LOC709755, LOC710487, LOC710568,
LOC710751, LOC711329, LOC712405, LOC714190, LOC714514, LOC721200, LOC723314, LYST, MASP1, MASP2, MBL1, MBL2, MDK, MEN1, MFNG, MRGPRX2, MSH2, MTOR, MYB, MYO1G, NBN, NECTIN2, NKG7, NMI, NOTCH2,
NR4A3, NXPE3, PCYOX1L, PCYT1A, PDGFRA, PHF14, PIK3CB, PIK3CD, PIK3R1, PLCG2, PLEC, PLEKHM2, PLXNA1, POU2AF1, PRF1, PSEN1, PTK2B, PVR, PYCARD, RAB26, RAB44, RORA, SANBR, SBNO2, SCN11A,
SEMA4A, SEMA6D, SERPINB9, SFTPA1, SFTPD, SLAMF1, SLAMF6, SLC11A1, SLC18A2, SNAP23, SPI1, SPN, ST3GAL1, STAT4, STX11, STXBP2, STXBP3, SYK, TAOK3, TBX21, TCIM, TMEM98, TNF, TNFSF18, TRAF3IP2,
TREM1, TREM2, VAMP7, VAMP8, VAV1, WDR1, ZP3
